Organism: Homo sapiens
Source: miEAA, GO Annotations indirect mature

microRNAs (1):
- hsa-miR-335-5p

microRNA set: multimerin complex (GO:1990972)
